Organism: Homo sapiens
Source: Harmonizome dataset Pathway Commons Protein-Protein Interactions
Set type: interacting protein
Association: protein-protein associations from low-throughput or high-throughput protein-protein interaction data
Measurement: association by data aggregation

Genes (12):
CUL9 SPOCK2 SEMA4A MAGI2 CUL7 MET FSCN1 ARHGEF11 RIT2 MAGI3 MST1R BTBD3

Set: PLXNB3
plexin B3. The protein encoded by this gene is a member of the plexin family. It functions as a receptor for semaphorin 5A, and plays a role in axon guidance, invasive growth and cell migration. Alternatively spliced transcript variants encoding different isoforms have been found for this gene. [provided by RefSeq, Sep 2009] (NCBI Entrez Gene Database, 5365)
Link: http://www.ncbi.nlm.nih.gov/gene/5365
